Disease: Chronic congestive heart failure
Species: Homo sapiens
Database: DisGeNET, all sources
UMLS: C0264722
Class: Disease or Syndrome

Score below 0.1, mostly text-mined (11):
SERPINA3 ACTG1 ACTG2 ACE NPPA HESX1 FHL5 ACOT7 ACTBL2 POTEKP POTEM
